# Venous Insufficiency

Organism: Homo sapiens
Source: DisGeNET, all sources
Class: Disease or Syndrome

Score 0.1 to 0.3 (11):
- ATP7A (ATPase copper transporting alpha)
- COL1A1 (collagen type I alpha 1 chain)
- COL5A1 (collagen type V alpha 1 chain)
- COL5A2 (collagen type V alpha 2 chain)
- GNAQ (G protein subunit alpha q)
- NDP (norrin cystine knot growth factor NDP)
- PROC (protein C, inactivator of coagulation factors Va and VIIIa)
- PROS1 (protein S)
- PTEN (phosphatase and tensin homolog)
- AGGF1 (angiogenic factor with G-patch and FHA domains 1)
- SMOC1 (SPARC related modular calcium binding 1)

Score below 0.1, mostly text-mined (6):
F13A1, FN1, GSTT1, P2RX5, PEPD, BLOC1S2

UMLS: C0042485
